Disease: Brain hemorrhage
Species: Homo sapiens
Database: DisGeNET, all sources
UMLS: C0553692
Class: Pathologic Function

Score 0.3 or more (10):
APP COL3A1 CST3 F7 GLA PLAT PLAU ITM2B SLC23A1 UBIAD1
